GO term: carbon-sulfur lyase activity
Species: Xenopus laevis
Database: Gene Ontology annotations
Description: Catalysis of the elimination of hydrogen sulfide or substituted H2S.
Identifier: GO:0016846
Synonyms: carbon-sulphur lyase activity
Parent terms: is a lyase activity
Child terms with annotated genes: holocytochrome-c synthase activity (2); lactoylglutathione lyase activity (2); leukotriene-C4 synthase activity (3); selenocysteine lyase activity (1); cysteine-S-conjugate beta-lyase activity (3); homocysteine desulfhydrase activity (1)
Aspect: molecular function
Evidence codes: IEA electronic annotation

Genes annotated directly (2):
- cenpv.L (centromere protein V L homeolog): enables, IEA
- cenpv.S (centromere protein V S homeolog): enables, IEA

Further genes annotated to more specific terms (12):
cth.L, glo1.L, glo1.S, hccs.L, hccs.S, kyat1.L, kyat3.L, kyat3.S, mgst3.L, mgst3.S, scly.L, XB5796436.L
